pre resilient mice genes
Homo sapiens, Enrichr library Enrichr Users Contributed Lists 2020

Set type: gene lists contributed by users
Resource: https://maayanlab.cloud/Enrichr

Genes (48):
NAGLU ULBP1 HPGDS GM2A HEXA GHRL RGS1 E2F2 PRDM10 MFSD12 MDM2 SLC25A51 HILPDA PLCD3 ATP6V1C1 GTF2B RGCC CDC25B SLAMF7 BPGM PPP1CB ULBP3 TPP2 LAT2 GLRX5
ARHGEF16 GAS2L3 NQO1 FNIP2 CAT TMEM86A FHL2 CALM1 SLC25A52 TMEM106A PHGDH TAF12 SMIM7 ULBP2 PLEKHO1 CAPN3 UCHL3 MSR1 NDRG4 CCDC107 NEU3 TOLLIP DONSON
